abnormal afterhyperpolarization
Mus musculus, Mouse Genome Informatics, Mammalian Phenotype annotations of single-gene genotypes

anomaly in the currents that follow an action potential and influence firing frequency and neuronal integration

Identifier: MP:0003412
Synonyms: abnormal AHP
Parent terms: is a abnormal nervous system electrophysiology

Genes whose perturbation gives this phenotype (17):
- Scn11a (sodium channel, voltage-gated, type XI, alpha): Scn11a<tm1.1Ikth>/Scn11a<+> PMID:24036948
- Kcnn2 (potassium intermediate/small conductance calcium-activated channel, subfamily N, member 2): Kcnn2<tm1.1Jpad>/Kcnn2<tm1.1Jpad> PMID:15190101; Kcnn2<fri>/Kcnn2<fri> PMID:18604572
- Dpp6 (dipeptidylpeptidase 6): Dpp6<tm1.1Dahn>/Dpp6<tm1.1Dahn> PMID:21943606
- Cacna1i (calcium channel, voltage-dependent, alpha 1I subunit): Cacna1i<em1Jqp>/Cacna1i<em1Jqp> PMID:32066662; Cacna1i<em2Jqp>/Cacna1i<em2Jqp> PMID:32066662
- Kcnc2 (potassium voltage gated channel, Shaw-related subfamily, member 2): Kcnc2<tm1Rudy>/Kcnc2<tm1Rudy> PMID:11124984
- Cacna1g (calcium channel, voltage-dependent, T type, alpha 1G subunit): Cacna1g<em1Ftan>/Cacna1g<em1Ftan> PMID:31229688; Cacna1g<em1Ftan>/Cacna1g<+> PMID:31229688
- C1ql1 (complement component 1, q subcomponent-like 1): C1ql1<tm1.1Yuza>/C1ql1<tm1.1Yuza> PMID:25611509
- Sh3rf2 (SH3 domain containing ring finger 2): Sh3rf2<tm1Zhxu>/Sh3rf2<+> PMID:30540932
- Kcnq5 (potassium voltage-gated channel, subfamily Q, member 5): Kcnq5<tm1.1Tjj>/Kcnq5<tm1.1Tjj> PMID:20534576
- Kcnab2 (potassium voltage-gated channel, shaker-related subfamily, beta member 2): Kcnab2<tm1Kmc>/Kcnab2<tm1Kmc> PMID:21209188
- Kcnq2 (potassium voltage-gated channel, subfamily Q, member 2): Kcnq2<tm1Dgen>/Kcnq2<tm1Dgen> PMID:19060215
- Ryr2 (ryanodine receptor 2, cardiac): Ryr2<tm1Slh>/Ryr2<+> PMID:27482086
- Kcnq3 (potassium voltage-gated channel, subfamily Q, member 3): Kcnq3<tm1Dgen>/Kcnq3<tm1Dgen> PMID:19060215
- Gnaq (guanine nucleotide binding protein, alpha q polypeptide): Gnaq<tm1Soff>/Gnaq<tm1Soff> PMID:11826096
- Kcnab1 (potassium voltage-gated channel, shaker-related subfamily, beta member 1): Kcnab1<tm1Sva>/Kcnab1<tm1Sva> PMID:15530391
- Hcn2 (hyperpolarization-activated, cyclic nucleotide-gated K+ 2): Hcn2<tm1Ldw>/Hcn2<tm1Ldw> PMID:12514127
- Kcnk18 (potassium channel, subfamily K, member 18): Kcnk18<m1Ewis>/Kcnk18<m1Ewis> PMID:17962323
